Organism: Homo sapiens
Source: miEAA, GO Annotations indirect mature

microRNAs (17):
hsa-miR-16-5p, hsa-miR-23a-3p, hsa-miR-2682-3p, hsa-miR-335-5p, hsa-miR-33a-5p, hsa-miR-33b-5p, hsa-miR-4320, hsa-miR-4503, hsa-miR-5004-3p, hsa-miR-6512-3p, hsa-miR-6720-5p, hsa-miR-6781-3p, hsa-miR-6819-3p, hsa-miR-6849-3p, hsa-miR-6877-3p, hsa-miR-7-5p, hsa-miR-7856-5p

microRNA set: glutaminase activity (GO:0004359)
